FOXM1 (forkhead box M1) (part 6 of 6)
Homo sapiens, GTRD 20.06

Method: at least one ChIP-seq meta-cluster of the factor in the promoter, -1000 to +100 bp from the transcription start site

Bound genes, continued:
NUP214 LDLRAD4 H2AC6 NT5DC2 SLC12A4 RNU4-83P USP27X PSMC4 PEX6 FAM114A2 ANO10 AGFG1 ENSG00000254699 HARS2 PAN3 MRPL57 ANKRD36BP2 TTLL1 ENSG00000256035 RIOK2 VGLL4 ENSG00000259132 NCKAP5L SREK1IP1P2 PEF1
MAP3K7 SCFD1 ZC3HC1 PIK3R4 ITPKB EPB41 ENSG00000140650 MAP4K1 RPL39L FZD4-DT ENSG00000225969 MCUB AKR1B15 RPS3AP3 NSUN4 LRP11-AS1 CD79A NFU1 AL592494.2 CLPTM1 LINC01011 TET1 ATP2C2 PPP1R15A IPPK
CHD9NB MYO1D MIR5194 HOTAIR ABLIM2 ENSG00000258376 ALKBH7 ENSG00000223503 ENSG00000257847 MIR1252 LOC101928295 ENSG00000269580 KRABD3 MARS1 TRMT10C ENSG00000228404 MYL6B SDCCAG8 CRK NRCAM SLC16A6 PEMT CDK5RAP1 MAPRE2 RSPH9
SPAG5 ENSG00000267552 GPATCH8 RPL7AP42 MEX3D SFPQ ZNF276 TNPO3 ARIH1 RANBP3 PARP4 SNORA7A PUDP DDX31 ANO7 SPMIP8 ENSG00000229497 ELOVL3 ENSG00000235522 CDH5 IL20 RNA5SP89 MGAT1 AL033504.1 PDK4
MCMDC2 MTA3 LIPT2 SHPRH AGO1 PCAT7 ARSB TXNDC17 ZCCHC7 MTND4P24 PPP1R37 ENSG00000233695 SLC44A3-AS1 WASL-DT MYO18A MIR5684 NSDHL ABHD2 PLCD1 SIK3 SLC35B2 EIF2S3 TMEM217 AC073050.1 RPL34P10
INTS14 PLEKHA8 ARFGAP3 AMN1 MTERF4 AL392172.1 AP2S1 FBXL4 ENSG00000159239 PATL2 AC005972.1 ENSG00000279809 PRKD1 OAF ENSG00000224647 RAB2B PTGER1 FAM171B REXO5 LINC03017 TRAPPC6B CFAP65-AS1 TMEM234 SMG1P3 LRRC8A
KIF2C AC005906.2 MOGS MIRLET7I LINS1 AC137579.1 LDAF1 ABCD1 RUFY2 ENSG00000279637 FADS2 LIX1L-AS1 EIF3L LINC02831 SELENOI ZNF827 ENSG00000258982 ACTN3 ENSG00000259424 TEX26-AS2 DHX8 ENSG00000263884 AC100810.3 AC009133.2 HSPB6
ENSG00000228236 TMEM109 HELLS ENSG00000261717 LINC01600 CNNM4 ELOA2 ZNF14 KPNA6 MRPL3 ARL15 ENSG00000237077 VPS53 NDEL1 H3P29 EBF2 LYRM2 OBSL1 PKNOX1 BAIAP2-DT DEPDC4 ZC3H12C SYF2 IFT22 RNU6-138P
RTN1 PRDM15 CDADC1 HYPK ABCE1 AC023481.1 ENSG00000233236 FAM135A AL023803.3 NBPF11 EMC3 LRRIQ1 SREK1 MPV17L2 GPRC5B DDX3P2 SSRP1 KRTAP19-9P LOC124904963 ANXA6 HLA-C DCUN1D1 MTSS1 CHTF18 H4C2
AC108751.4 TIAM1 NUAK1 ST7-AS1 HECTD2 PPP1R11 DNAJC13 COL8A2 GPAM LINC01411 ENSG00000244627 PRR15L RNVU1-24 INPPL1 LFNG XYLT1 EXOC3L4 CCDC81 CTDNEP1 RCN3 YAF2 FNBP4 SKIDA1 IVL PFN1
ENSG00000106540 CCDC159 RGSL1 POPDC1-AS1 NRL ENSG00000233643 CD74 GDPD3 LINC02166 RTRAF ENSG00000198106 PTGES3L-AARSD1 LRRFIP1 POM121L2 ENSG00000262001 THAP10 MCIDAS NABP1 ARHGEF18 ENSG00000233275 ENSG00000267140 B9D1 TTI1 BLOC1S5-TXNDC5 MIR4734
EYA3 BRI3BP SRRM4 ENSG00000272508 CPEB1-AS1 ENSG00000255198 M1AP LMNA CD81 AC083801.2 MON2 SUGT1P4-STRA6LP-CCDC180 DGLUCY DDX17 IER2 ANKRD49 ELF3 ALDH16A1 U2SURP-AS1 SMIM29-AS1 CSHL1 GDF2 AC073325.1 ENSG00000280073 OGDH
COMMD7 LOC124900316 ERCC6L2-AS1 AL139348.1 FXYD6-AS1 ZNF778-DT TIGAR WDR83 DBNDD1 ENSG00000188365 INSL6 ENSG00000225205 HSD52 TRMT112 CCDC110 SWT1 ENSG00000213483 LOC102723834 ZFYVE1 ENSG00000178734 AC005562.1 RECQL4 ZNF566 PMF1 ENSG00000235042
NDOR1 PRDM1 LOC101927687 TSPEAR DDX46 ENSG00000239899 CHRNB2 LINC01168 DEK AC099499.1 RADIL CAV2-DT ATXN7L1 ZNF333 PMPCB ENSG00000230184 FICD PRDM9 FBXW11 GNAI2 SNHG11 ENSG00000229989 VAV2 AC098850.2 ENSG00000215878
DNPEP MAK AC104640.1 TIMMDC1 B4GALT5 NHERF2 ENSG00000248926 ENSG00000273015 CDK14 CCNYL7 ENDOD1 SUV39H1 MT1E METTL18 ENSG00000266736 SMAD5 TMEFF2 YES1 HS6ST2 ZNF37BP ZNF773 WNT2B IQCH LIMK1 LHB
B3GALT5 ZNHIT6 ATP5F1A NPHP1 PLOD2 EHMT2 BORA PLEKHA4 SAXO6 SLC38A12 UGT2B11 LINC00426 TMEM120B AL360268.2 TTC28-AS1 AC124944.1 SNRPB2 ENSG00000280607 ENSG00000267375 STMN1 RAD51C ENSG00000255663 ENSG00000276784 LOC124900212 ENSG00000266202
LOC101927413 SYT5 AL158211.3 MRPS18A KLHL42 AC103925.1 PDCD4 ABHD16A AC079684.1 ASPHD2 ARHGAP11B-DT SYNRG STK40 ACAP3 ENSG00000228169 ENSG00000262681 LINC01091 PTRH2 ENSG00000259474 ZPLD1 ZNF491 ENSG00000279988 AC026780.1 LINC01128 TMEM161A
AC010761.2 DGKH SHOX2 ARMC8 ZCCHC17 KRT84 INSIG1 ENSG00000251015 CYP1B1-AS1 SLC66A3 NEK5 THTPA ASAH1 ST6GALNAC4 AL031848.1 SAPCD1 AC103876.1 ZNF24 POLR1HASP AC108482.1 LOC124904983 AC006449.6 COL9A3 ENSG00000229204 MANEAL
RNF6 AL451069.2 PRR5 MIR1915 ENSG00000230438 ENSG00000242147 LMX1B-DT MIR1302-3 ENSG00000248949 THEM4 SRSF3 SPOCK1 TIPE3 FGD6 HNMT ZNF638 TP53TG3GP MIR210HG NPAS3 RTN3 USHBP1 B4GALT4 ATP6V0D1-DT CLN3 HERC4
AP001267.1 LYPD3 FYB2 ENSG00000266728 MIR584 ST6GALNAC4P1 ENTPD5 AP003064.2 INTS10 ECE1 SNX27 MIR449C ENSG00000260007 CASP7 AHCTF1 ENSG00000242756 GSTZ1 SF3A3 PEX1 ENSG00000144785 MBP ENSG00000271343 ENSG00000267340 MSH6 CEP85L
ITGB8 LAT2 RNU6-592P PIGU PTGES3L SDCBP PSMB9 RABEPK PIMREG AC079385.3 TESMIN GK5 BOLA1 CARD8-AS1 ZNF285 ENSG00000225156 GLUL CD27-AS1 RNU6-797P CALR3 DOCK2 SLC22A4 TYW3 SLC47A1 CDH13-AS2
TULP4 HEBP2 HROB TOP6BL NICOL1 EIF2B4 ENSG00000259867 TMCC1 ERMN CASP2 CDPF1 TM2D2 ENSG00000149557 MAT2B ENSG00000188223 AC012368.1 BTC ENSG00000185168 BIN1 ZNF736 EHBP1L1 POLR3K ARMC6 DHODH ZNF684
TMEM131L CYTH1 AL450992.1 GHRL SFR1 GPX4 MRPS31 AC126696.1 POP5 OVGP1 VKORC1L1 ENSG00000279713 ENSG00000255968 AKT2 IBTK PCSK6 LOC100288637 SLC38A9 WDR37 NXNL2 EIF2AK4 ENSG00000279708 DDX59 AC087623.1 TEKT3
MTBP LCT-AS1 ENSG00000235159 THUMPD3 ACAA1 PIGK LINC03126 ENSG00000227946 DYNC1LI2-DT ELAC1 ENSG00000262560 SYN1 ENSG00000249755 NSMCE1 EXPH5 SNORD19B ENSG00000277324 FRG1-DT NOP53 ZFPM2 ENSG00000202360 ENSG00000236750 FANCG AC013451.2 WDR5
ENSG00000260352 IKBKB-DT PPFIA2 ENSG00000227036 CHILL1 SEC61A1 COX6CP7 SDR39U1 N4BP3 ENSG00000255339 GHITM TRAPPC2 CWC15 ATF3 GSTO2 ENSG00000196741 MRPS10 PON2 FGFRL1 AC110769.2 RXRA ENSG00000254112 BRD9P1 LINC01607 PWP1
SLC2A4RG AP004609.1 C1GALT1C1 VAT1 ENSG00000231424 BRSK2 ENSG00000250666 LINC02175 RIPOR3 FAXC PHAX ENSG00000225365 SNORA21 FAM111B PRKDC SPINDOC TPGS1 GOLM1 MYCN EML6 AC245052.1 EPHB3 EHBP1 TMSB10 MTX2
MGAT5 TMEM242 TRIM15 ENSG00000279243 RAB3GAP2 AC139149.1 PPIEL ACSM3 RBM4 FLYWCH1 TMEM232 RRAGB COA1 DEFB134 ENSG00000259375 AC145285.3 SMARCB1 USF2 MICOS10-DT PIGM ENSG00000225513 GSG1L HSPD1 EXTL2 STPG1
KRT18P24 APEX1 ENSG00000273812 ENSG00000125695 TIRAP-AS1 POLI ENSG00000253543 MIR4458HG BTD PURPL SLC35D4 ENSG00000241456 HOXD8 TSHZ1 CHCHD10 EYA1 DNAAF5 TNFRSF10A ENSG00000253364 AEN FTL DIS3L ZNF814 ZFP69B SACK1D
ENSG00000228432 LINC02906 GSN GPR132 UCHL3 CCNL2 POM121 PEX11A GALK1 AP003174.1 LOC102724877 ENSG00000279742 TIMM17B ZCWPW2 C7orf25 ENSG00000267452 KCNE1 PSMB3 ABCF3 DUSP1 ENSG00000258465 ZNF833P REEP4 ENSG00000272980 AL391262.1
PI4K2B AC008937.1 DAZAP2 RASSF7 PCGF2 NPFFR2 ENGASE PRPSAP2 ATP13A1 HEG1 TMEM198 ENSG00000279836 ZFYVE9 MIR199A2 TECPR2 XKR9 AL136295.2 NRTN TMEM214 MIR4799 SIK2 IDH3G RPL22L1 STARD4 RPL7AP60
BBIP1 CAND1 GHET1 FRMD3 MIR148A RPL35A DNAJC8 CDR2-DT SORBS1 ENSG00000197099 CLDN16 NME1 OCM UTP3 CALM1 BAMBI UPK2 RNA5SP273 ZNF892 WFDC1 GFOD2 HEY1 FBXO11 KCTD7 KMT5A
DCXR-DT LMO7-AS1 ILRUN ENSG00000270492 SNX30 LINC02747 AC243585.2 BRCA1 PACRG POGZ FAM114A1 ENSG00000260239 CORO1B ZNF891 PCLO FIGNL1 RBP2 NKD2 CREM AURKA ANKRD42-DT PPIL3 DDX11L2 POLQ KCNJ15
ENSG00000279799 TNFRSF6B STAM TAF1D C17orf100 ENSG00000270299 MTERF3 ZFAND1 FALEC CDCA8 LINC00921 ENSG00000267475 ATP7A NOSIP BZW1-AS1 SMC2 MAP3K4-AS1 CIPC UBL3 TTC33 RHBDL3 RNU2-8P SLC12A5 S100A4 DENND2D
LINC02367 ZNF30 ZMYND8 CDC42EP1 RUVBL2 TMEM109-DT IMPDH1 LAMTOR5-AS1 DIPK1A ARL4A AC023669.1 PRMT1 FXYD6 ARL2-SNX15 ACE AC010198.1 FBXO44 TAGAP-AS1 DOCK8 LAMB2 MARCHF6-DT FZD2 EIF2B5 ENSG00000256206 WDR76
AC103739.1 CRISP3 FXYD2 F2 ERBB3 LOC105371773 AC073896.4 GORAB-AS1 CEMIP2 IGF1R ENSG00000264488 ENSG00000244573 KATNB1 LOC124904642 ENSG00000237298 HEATR5A-DT DOP1A AC007663.3 CA2 CERS6 IPO4 UQCR11 AFDN NRG4 CCNY
MASTL TMEM187 AC074044.1 AC254633.1 CDK5R2 NUDT9 P4HA2 ENSG00000275945 ENSG00000269954 MAP7-AS1 SHLD3 ENSG00000244171 ENSG00000278987 ENSG00000257649 MRPL51 COX6B1 IL17D AP3B2 MIR3155A ENSG00000233008 ENSG00000277112 CD33 ANKUB1 GPR180 MEF2C
GMDS ENSG00000214369 RNF8 ZNF714 KYAT3 TDP2 PPP5D1P SNORD65 TET2 RIC8B ENSG00000276805 POLR3G AKAP8L BCDIN3D NR2F2-AS1 RLIG1 ACSF2 EXOC7 LOC105374796 CISTR RASA2 GRM7-AS3 ENSG00000271119 SNX10-AS1 TDRG1
AL132989.1 AJ003147.2 AP3M2 UBE2K KCTD8 TBKBP1 PPP1R16A CPE RARS1 CD99P1 CHID1 AL355490.2 THSD4 VRK1 CSF2RB NECAB2 JAGN1 TSEN2 FA2H ENSG00000218198 ADGRL1 MYZAP MRM2 PLA2G12A MYL12-AS1
ADAM10 ENSG00000271857 AL138899.1 ENSG00000274605 ENSG00000250129 ERCC2 CD63-AS1 ZCCHC8 GBA1LP NEMP1 ENSG00000282840 NELFCD BRINP3-DT ARL16 MT-TN ICA1L AC022400.4 RNU6-497P RAB24 ANKRD62 ENSG00000280140 LOC105274304 OSBPL7 WDR12 OPA3
SIRT2 MIR4719 AL139099.4 PDCD5 MEF2C-AS2 AC022706.1 TMEM208 ARSG RNA5SP433 CLECL1P ENSG00000270316 USP10 ENSG00000260101 BISPR EFCAB11 ENSG00000259349 SLC27A2 FIBCD1 LOC105370460 COG5 MANBA ENSG00000262302 ABAT LDB1 KIN
ARRDC1 ENSG00000196085 HPF1 DEGS2 GPATCH4 ENSG00000237555 CEACAM6 SIX1 SDHAF2 ACTB SEC24C ENSG00000227543 CEP295 AC005540.1 SPIN4 PPP1R7 MARCHF7 ALKBH3 RNA5SP21 MAST4 ENSG00000259943 MCRIP1 SGO2 STMND1 ACTR10
GNA12 NLRX1 NMU CHMP2A PKD2L2 ELL3 PSME3 ENSG00000273046 PLPP7 ENSG00000279423 CMTR1 AC104532.2 SLC2A9-AS1 RNF43 HYKK AMIGO1 MIR4300HG SASS6 IRF2BP1 CHRNA7 PRLR ODAD4 ACOT8 EBI3 AC243571.2
LINC00161 AP000688.3 CCDC192 TSFM MIR1205 SCRN3 PPM1H AL590714.1 LRBA TK2 EFCAB6 TRIT1 CDC27 FDX2 RPL7AP74 FLYWCH2 MDK ENSG00000283201 CDC42BPA FLG SNHG8 AL109614.1 ZBTB11-AS1 AC116025.2 CD109-AS1
GOLGA8B CIB2 GFRA2 CCDC169 IGLV1-51 THAP11 NAA50 TBL1X NOVA1 TMUB2 ZBTB49 MYO7A LINC01553 FMN1 ENSG00000259054 SLC27A6 FBXO17 LINC01485 ACTG1P25 ARHGEF26 IFT74-AS1 HHIP NUF2 ZNF266 MYNN
RBAK-RBAKDN MYOM3 ZNF691-DT GLIPR1L1 LCN15 TUBB8P1 ENSG00000183308 LOC101927557 SHQ1 TOMM5 TMOD1 ENSG00000250770 LOC105376060 TSSC4 TUSC2 MELTF AUP1 HDDC3 ANKRD54 POU3F2 BDNF-AS PIK3R3 AC110769.1 TAF3 LINC00668
UBE2G2 MIR4471 CBLL1 H3-3B LTBP3 MFSD12 CHM HLA-DMA RBM38 ENSG00000229747 DUT TSEN54 ERCC6 RPL29 FOXC1 INF2 BCL11B KLF3 AP003472.2 KAZALD1-DT YPEL3 PHF24 ENSG00000230428 MIF MIR3678
CT70 COL6A1 ZNF26 RNU5B-1 EMG1 UXS1 EVA1A RNH1 TGFBI TERC RPS21-DT ARL3 TIGD4 ENSG00000259060 ETNK1-DT ZNF230-DT C1S C2orf15 MDC1 MTHFSD ZNF219 ENSG00000263917 RAB40B GABPA CCDC88C
JPX DUX4L17 AC093620.1 CTCFL ENSG00000234685 ENSG00000226856 LINC00839 FAN1 ZNF254 AL162171.1 CAMKK1 LINC02762 AC027307.3 EPS8L2 SNRPA MAP3K13 ZFPL1 GALC ENSG00000259315 AGTPBP1 AC093010.2 DHPS ATF1 CCDC39-AS1 SPMIP4
SELENOW EVA1C MED25 SGSM3 RPL23AP77 AL009181.1 SIN3A ERI1 RNU4-49P GALNT13 SPCS1 BRD3 STON1-GTF2A1L R3HDM1 FLACC1 TIPE2 ENSG00000258184 DMXL2 NSUN6 TBC1D3P1 ENSG00000259753 SLC22A5 GAB1 MIPEP MIR3185
SUN1 TMEM184B POLR2F ENSG00000228044 AANAT CNOT2 MTHFS MYLIP CT69 C1orf53 LINC02790 ENSG00000004866 PLXNC1 TMA16 RHBDF2 IGF2BP1 RPL30P12 NEMP2 TXNRD2 RNF213-AS1 SIPA1L2 SOX2 USP27X-DT VPS39 ENSG00000230084
AC100871.2 SLC37A4 IRAK1 TRIB2 AC108134.2 H2BC26 AC233280.1 LINC01347 BMP2K SNHG20 NHP2 DDX19A-DT CEP70 AC133552.5 MIR298 ENSG00000280014 RNU5A-1 UMAD1 LINC01003 ACOT2 ENSG00000270708 MARK3 METTL3 CD200 CCNB1
THBS1 BTF3L4 GLTP EXOC6 CHSY1 TTLL11-IT1 ENSG00000267858 TUBAP10 ABCB10 RPL36AL EYS TMBIM1 FFAR2 CDH17 LCN8 ENSG00000272994 PICK1 COSMOC LRRC63 SKIC3 GTF2F1 AC012355.1 XRCC3 ENSG00000275559 OMA1
FUT4 BNIP1 ENHO ARPC1B SPATC1 NFYC AK1 DCLK2 ENSG00000255819 FSAF1 MKRN1 SUB1 KCNRG HCG18 ENSG00000227141 NTSR1 AL034548.1 SNORD52 PRKCI ASTILCS FAM156A ZBTB8B NDUFA7 HAS3 LOC124904154
TIPARP CDKL1 AC087289.2 CXCL17 SPATS2 ENSG00000206828 ABHD3 LETM2 SLC67A2 MKRN2 SH2D5 MPP2 PRKAB1-AS1 LOC100130612 SH3RF2 SNRPG GTF3C2-AS2 SCMH1 BACE2 MSL3 LINC01535 FGF9 FBXL6 ENSG00000260910 LZTFL1
ZNF284 NDUFA8 FUT3 GRB7 OGFOD1 IMMP1LP3 ENSG00000237499 ENSG00000256007 GRIN3B ENSG00000250349 ZNF431 AL078581.3 ENSG00000253186 RHOF FMO4 H1-5 ENSG00000274562 LIMA1 STRAP TH2LCRR CTF1 AGAP6 ENSG00000267314 MT-TP SLC25A45
SLC39A3 ZW10 PTPRB KIAA0513 SGTA DLST ANKRD52 RBBP9 SCARNA4 STT3A-AS1 TNNC2 ENSG00000255835 PYDC1 RNU6-188P COX11 NDUFB9 MIR155HG MVB12B VCPKMT GNL3 EWSR1 TOB1 LINC01209 PEX7 CITED2
DLGAP4 MIS12 TERF1 SCAF11 MAP3K6 INO80C GRIPAP1 HSD17B1-AS1 ENSG00000283189 MST1 CKB IKZF4 DNAH11 SAP30BP TMC4 PES1 RNU1-8P SCO2 RALGAPA1 ENSG00000259164 ENSG00000280041 GGA3 OARD1 MAK16 GSTP1
ENSG00000277602 DDX5 FAM13C PPA1 PLEKHA1 GRPEL2 ENSG00000253105 ORMDL3 SLF2 AC113398.2 LRRC37A17P ZNF512B USP32P1 PAK1IP1 RNU6-243P AC008966.2 DSCAML1 PALS2 HNRNPC CLDND1-AS1 ARFGEF1-DT LOC124904769 ENSG00000280277 ENSG00000272710 SAP130
ENSG00000283352 SLC6A4 HAT1 ENC1 LOC105374524 POLR2J3-UPK3BL2 METTL4 ENSG00000235083 TIMM23 AC108449.1 TPD52L2 NEDD9 H3C9P ENSG00000236008 ENSG00000235361 LOC105370532 CHD3 GPR85 KARS1 ENSG00000279673 SLF1 ZZZ3 SPX DDHD1 ITGA8
EBLN3P CHMP4B CYB5A AUH LRRC59 TPGS2 IKZF1 ENSG00000260173 ITGB5 SLC25A15 HTATSF1 ENSG00000258552 NUDCD1 TIPRL ANAPC11 BABAM2 LINC00629 PRICKLE2 LINC00466 BTBD9 SUCNR1 LINC01206 ENSG00000273272 TTC34 MT-CYB
ENSG00000226200 RPS6KA5 TRADD YIPF2 ABCD3 TNS2 LINC00940 NDST2 AL138760.1 LCP2 AFF1 MTPAP ACIN1 MYOF SLIRP-OT1 SLC33A1 AC009097.4 COLGALT1 LRP8 NTMT1 CLEC2A DPH2 CSTF2T TMX2-CTNND1 GABPB1
RNU6-1167P ADAMTS14 AC112907.3 ENSG00000279422 JCHAIN RNF138 ZNF287 SPPL3 ENSG00000224418 RARB CENPS-CORT ACYP2 TNFSF9 TPTE2-AS1 PACRGL ENSG00000283403 LINC02193 TSHZ2 MFSD8 PLXDC1 ZNF248 PRPH ENSG00000223282 ENSG00000257488 CDAN1
AL583839.1 TLR3 OSGIN1 ENSG00000254500 TMLHE LDLR LINC00896 AC096649.1 STX6 CXorf58 MIR4434 SNORA24 AP000781.1 SAP18 MED29 SPRY2 BMS1 SESN2 UBE2D4 TZMP1 ZRANB2-DT PXMP4 KNOP1 CHEK1 ENSG00000248461
ENSG00000272192 ENSG00000151327 CDC73 PKMYT1 TAT-AS1 IL6 ADGRG3 WNK4 MIR5787 AC025287.2 M6PR PCSK7 ENSG00000256108 CIDECP1 DIRC3 ARHGAP42-AS1 MORN3 TSPAN13 ENSG00000260274 RFK NADK2 TENT4A KPNA4 RFX3 NANP
HOXC13 AF241728.1 ENSG00000279489 TM4SF1-AS1 ENSG00000231441 ENSG00000254275 ZNF568 ARHGAP19 LOC105372480 ENSG00000232104 H2AJ ENSG00000259712 CNOT9 MAPK9 TBX20 TM4SF18 LOC124900179 C10orf67 POLR1B ATP5PF SIPA1L1 LINC01812 LOC100421259 BPGM NT5E
CENPC SIRT6 KBTBD11-OT1 PRKAB2 PRIM1 LOC100996660 MIR4530 ST3GAL4 RBM15B ZNF25 TRAK1 HK2 PTCD1 ENSG00000260806 KIFAP3 TMPRSS5 TVP23C-CDRT4 SKIL RNU6-90P TWNK STIMATE-MUSTN1 RSL24D1 OBI1-AS1 ZNF227 DUSP22
HSD11B1-AS1 CPNE4 UBALD1 BTBD19 COL6A4P1 HTR2B TPRA1 ARL10 LINC00707 THADA ARHGEF17-AS1 EXT2 VLDLR MMP16 BAG2 ENSG00000242736 RPL23AP66 SNHG21 SAMD13 TARBP2 TTC27 DCTN6-DT GPR37 COL6A5 JPT2
AL161640.1 PWWP2A PIGC MYOM1 RPS16P7 CD37 SPTB PARVB SPINK5 ARHGAP10 TBP ENSG00000267519 GOLPH3L TEX41 ATP11A HMG20B DDX54 ZNF252P EPOR SPATA6L APOBEC3D ENSG00000241985 AP006287.2 EMP1 SGMS2
SMC6 ROBO4 ZNF200 LRRC36 MANSC1 MIDN ENSG00000235549 SCYL3 ACAT2 MAP3K7CL AP001266.2 TRGC1 RPL32P27 SERTAD3 AC069148.1 RNA5SP445 LINC03051 FAM171A2 GTF2H1 NBR1 NUP205 GAS2L3 CLCN4 EIF1AD CAPN3
TMED10 TMPRSS11F AC078828.1 KLHL24 C2CD3 ENSG00000269968 RNASE4 PRICKLE2-AS3 CBR3 CYP2R1 CFAP251 CYB5R2 EGR1 USP4 AL121790.2 CCDC183 NECTIN4 AC007991.3 OSBP TFF3 EPC2 IGFBP4 ENSG00000229143 NRAV EOGT
SHKBP1 AL445647.1 AL360270.3 AC009118.1 GCLC COL19A1 EDEM1 RIC1 ENSG00000254363 SACK1G PPM1K FAAP20 RAD51AP1 YTHDF3 AC134349.1 HNRNPM WFS1 DMC1 ENSG00000244619 ALG1 TRIM44 CFAP95-DT TRMT2A PMF1-BGLAP ALMS1
ZNF514 PDF TMC7 LCEP1 ENTPD6 AC015849.2 MCTS1 LMF2 NDUFA12 FAM50B DCPH1 OLA1 LCA5L TRAJ6 MRPL22 RNU6-1244P COQ8B C2 AL157400.5 ENSG00000236527 FASTKD2 AC105137.2 TIAM1-AS1 ADGB-DT LAPTM4B
TBXAS1 MIGA2 PYCR1 PSCA TGIF1 LRRC8D IPO7 CTBS LINC02288 CEP55 TXN LINC01229 ZNF45 XDH AC008875.1 LINC00624 RNFT2 ZNF329 ERBB2 ZBTB48 AL157400.3 LINC00641 TP53I11 HLTF MIR6815
CA14 SENP3 ZNF546 FZD1 SPTLC1 LINC03143 PPDPF LINC02985 GFPT2 LINC01399 FTO SNX25 CLUH ZNF37A NTHL1 TRIM9 FCMR CSK VIP MIR618 FAM222B DDC-AS1 UBXN1 DNAJB1 CDKL3
SLC13A4 PCTP CTB-30L5.1 TBC1D8-AS1 METTL26 DLG3 TRBV12-2 ENSG00000250536 IP6K1 ENSG00000235910 ZNF106 CFAP298-TCP10L HSPB1 SLAMF1 AC048344.4 SMIM13 NPHP3-AS1 DYNLT2 KMT2E VXN ATG12 RPS14 ENSG00000271099 AC113418.1 STIMATE
DEPDC5 SORT1 DDX25 MIR191 ZNF281 SAT2 RPL10P8 ATAD5 TSNARE1 CELSR1 CBX6 NIF3L1 TUBGCP3 SLC35D1 LOC105375861 ENSG00000249307 AC008703.1 ENSG00000124097 TOMM20 RNF187 NDUFB5 CDK11B RPL21P116 PI4K2A RFTN1
ENSG00000225911 ASB7 DIAPH1-AS1 BUB1B GAS2L1 AL137078.2 ENSG00000269646 TMPRSS6 MIPEPP3 ENSG00000186301 NBPF19 ENSG00000220924 HLA-L ARHGDIA ADCK2 PIKFYVE AC055716.3 NAPG EDRF1 ELL2 RNA5SP151 POPDC3 ECT2 UQCRB-AS1 LGALS3BP
PIK3CD IGF2R SNW1 AC137834.2 KCTD21-AS1 CITED1 AP005432.2 ZWINT RNPEPL1 ENSG00000235579 CCSER2 SHCBP1L TOMM20L USP9X MTARC2 MIR153-1 ENSG00000237854 ID2 ZNF544 CAPN5 KLF14 CBLL1-AS1 LOC124901405 LOC124903031 DERL2
DPY19L3 SNORD15A LINC02274 RBBP4 AC020891.2 OSCAR MED12 ZNF566-AS1 AC009975.2 MIR4706 LINC00910 ERCC6L MTM1 PRDX2 IRF6 LOC124906348 LNPEP ZC3HAV1L TRGV2 ZHX1-C8orf76 AC133919.1 MCM6 BDH2 TIAL1 MITD1
RGS19 SPRED1 ACTN4 AP1B1 OPHN1 KCNT1 FHIP1B LINC01234 TSC22D1 FAM20B SRRM3 LOC124900375 TMEM105 RECQL ENSG00000267751 ENSG00000267209 ACP1 AC034102.3 TUBA1A ZCCHC24 SCIMP NSA2 SRGAP2 ARMC5 ENSG00000266969
RN7SL774P SNHG12 SETD3 GLIS3 CD2AP UTP25 DRC9 SNRPD3 FOSB RNU4ATAC14P ENSG00000228512 RAMP1 ENSG00000233516 ACTMAP PSMD9 INTS6-AS1 COMT GRSF1 U2AF2 TELO2 RHCE BAG3 LIPG DRAP1 ENSG00000260537
NMRAL2P SLC66A2 KMT2B ENSG00000233860 NR2C1 TMEM42 PNRC1 AC090227.3 SUPT20H BTG3 CTDSP1 SDHAP1 PGM5P2 ZRSR2 CUX1 LINC00189 YAP1 ENSG00000267598 STPG2 RNA5SP243 EED MME UBE3A ZER1 TMC6
ZNF823 GPATCH2 ENSG00000275693 NLK ENSG00000275110 PCDHB17P ZNF221 SPIRE1 CNOT6L AL391834.1 MAFB HCFC1R1 SLC6A12 PRKCH JRKL NIPBL BICRA SPATA2 RNU2-10P AL355607.1 CLPX EIF2AK3-AS1 WDR5B KHDRBS1 BET1L
BORCS7 BRMS1L ATP6V0D1 MLLT6 PSMG2 ENSG00000236347 AL357673.2 ARHGEF11 DYNC2LI1 PIGB C15orf40 CIMIP5 TFAP4 MIER3 CP RNU6-27P UBR7 ZNF233 ELAVL3 LOC101928782 ENSG00000224311 ENO4 LINC00574 LOC101928053 ZNF155
FER RAB5B CREB3L4 DPAGT1 GTF3A HSD17B10 MSH5-SAPCD1 ADSL PACC1 ACE2 STRN3 FAM151B-DT MIR301B EPS8 TRMT10B JTB ARRDC4 COXFA4 ENSG00000231328 PSMA2P3 ARFIP1 RPL3 CUL4B AP000692.2 SENP8
PACSIN2 CHKB-CPT1B PDIK1L LCLAT1 GADD45A SMIM35 GFM1 FAM111A CDK4 TIAM2 TAF9 RNU6-433P ENSG00000224001 UGT8 FHIP1A-DT AMPD3 DENND6A AFAP1 HSD17B7 TRAF2 ATP5MC2 AC016405.2 ENSG00000257129 ENSG00000132204 DDX10
MRPS18C ENSG00000272081 ERLIN2 PEX12 ENSG00000272692 TNNT1 ENSG00000279086 ELAPOR1 AC022784.6 FAM8A1 MOCS2-DT NEK6 DDX3X FLNC-AS1 ANKHD1 AP005262.2 BHLHE40 CTNNA2 NUP133 LOC93429 MIR4733 H1-2 CSNK1E AL359636.1 HSD17B2
RPL27A NAA15 GATA3-AS1 CTSH ATP6V1G1P4 CNOT6 EXD3 ENSG00000248693 CFAP119 SOCS4 ENSG00000280053 TRAPPC8 Z93930.3 TRAPPC12 TREX1 ROMO1 KDM3A TRPC2 CLASP2 UQCC2 HERC6 AC092112.1 TARBP1 AF230666.1 SNX14
MIR548H2 AL132857.1 ENSG00000232238 AC008083.3 RNVU1-2A SYS1-DBNDD2 CDK10 MIR4479 RAD17 HTR7P1 ENSG00000234535 LMCD1 WDR64 HPS5 TBC1D12 HVCN1 GSTA4 VPS13B-DT SEPTIN8 TMEM263-DT F12 NAIF1 ENSG00000249494 SPATS1 RAC1
SNRNP25 LOC390332 BRAF RAPGEFL1 HEATR4 CDH18 RIDA C12orf60 IDH3B POLR2I ANKHD1-EIF4EBP3 PUM3 ENSG00000278952 MILR1 AC079414.3 ANKEF1 WWTR1 CNBP TMEM178B NINJ2-AS1 AC025766.1 FRMD6-AS1 SLC26A7 AL078612.1 KLHL22
ADAM22 SBNO1-AS1 AC027031.2 UCHL1 ECI1 TM9SF3 AL352984.1 MAMLD1 ITPKA TBCA ENSG00000279257 RNU1-52P EPHB6 NUP54 ENSG00000228450 ZBTB21 IL16 TRMT1L CUTC INPP4B MIR4466 AC010542.2 TMEM147 PKM LYSET
CRIP1 RWDD2A TOX4 MYRFL AL359706.1 LINC01686 LY86 ZNF286B ZNF140 NPR1 CIRBP STK38 PIK3IP1 TRAM2-AS1 RBBP8NL DNAJB5 REL AL133410.1 RXYLT1 TASOR AC062015.1 CEP95 RBM8A RNA5SP200 ELMO1
AP002358.1 TUBB2A USP21 ENSG00000280251 CDK6 AC092265.1 PTGR3 RPL36AP21 AKT1 MBLAC2 ENSG00000280325 ITGB4 RSPH1-DT DAZAP1 ARMC3 PALM TRIM29 ENSG00000259242 CUL9 PPP4R3B TBX4 CHMP1B2P AC011352.1 VWC2L ATP5MC1
ENSG00000254635 SMG1P5 APELA CPLANE2 TLCD1 MRGBP SLC8A2 ENSG00000215447 AC007250.1 BLOC1S3 RN7SKP168 SIDT2 EHHADH TRAPPC5 WFDC3 HYLS1 PRELID3A LINC00160 ENSG00000226604 MRPL55 ENSG00000214796 LINC01849 VHL ZDHHC12 ATG4D
HSPA5-DT GRIA4 AGBL2 STING1 MID1IP1 MICAL1 ENSG00000249345 ENSG00000251569 LINC02251 MAN1A2 NTNG1 BSG CNIH3 ENSG00000278901 ENSG00000279925 KLHL6 AL356488.2 RBM5 ENSG00000186854 KIFC2 ENSG00000266824 RPL34P18 CENPK GRN RPL7A
ENSG00000232546 ADHFE1 BFSP2-AS1 LMAN1L CSMD1 PTPRH ADARB1 ZKSCAN8 KIF4B ENSG00000280266 IL13RA1 LOC105375743 KLK11 HEXIM1 ENSG00000256377 SYT17 EFNA1 SEPTIN9 KRT14 ENSG00000231703 FN1 RNVU1-28 DISC1 CAPG KXD1
ENSG00000255730 GREB1 PDK3 TRIP13 ACTR1B ZNF816-ZNF321P ENSG00000215464 PSMD12 ENSG00000220804 ENSG00000231170 RSF1 TRAM2 RNU5D-1 CDC37L1 TLK1 LOC283299 FRS3 ITLN2 FMNL3 AL356652.1 TTC39A SORBS2-AS1 LINC01513 POLR3GL RPL39P28
R3HDML-AS1 NOAZFP LINC01435 ENSG00000233723 S100A2 UROD RCBTB2 RN7SL446P IARS2 TUT1 FADS1 LIMK2 ENSG00000283234 PSORS1C1 WNK1 CRYM SAP30L HDAC1 ALDH3A2 FIGN ATP23 UBE2O CST3 SMAP2 ELOA-AS1
PHF23 ZNRF2 SDE2 UROS ENSG00000253172 LIN7C ENSG00000282996 FSCN1 IK NR2F2 PHF14 CCNI2 RAB11A CHMP5 ARFIP2 FGF8 ARL6IP1 ENSG00000228917 MICOS10 UBQLN1 NMRAL1 BRCC3 ENSG00000230612 MRS2 RNU2-11P
KCTD18 RPS20P28 MIR132 ENSG00000238045 ENSG00000283138 ENSG00000254871 MON1B AQP5 FANCD2OS NUDT16-DT TADA2B IGKV6D-41 DICER1-AS1 AKR1E2 ENSG00000255606 ENSG00000280194 ENSG00000274086 ZNF717 CHCHD2 CORO7 TRAF6 ATRAID TRIO HSD17B3 NXT1
AL139035.1 CHCHD2P1 C1orf220 PARP14 RPS23 GOLIM4 GLMP EEF1B2 ENSG00000237620 RGCC PPP3CC ARHGDIB TEX9 PHF12 PDXP PLEKHG2 CTTNBP2NL AL031123.2 AL136301.1 METTL25B MZF1 CHMP7 SDHAF4 FBXL9P TTC23
ARL2 TP53I3 ARHGEF10L MCM7 ACKR3 CLDN7 LRBA-AS1 ATXN3 LAMC1 C12orf43 STARD8 STS ANKRD24 IL15 TBC1D23 FECH AC254629.1 ENSG00000267699 KLRK1 TTC14 GOT1-DT LURAP1 RPL32P22 MYO5A WDR11
PARVA SDK2 RNA5SP242 PIK3C2A ZNF345 ENSG00000253917 TLX1NB ENSG00000251011 DNAJC25 PLXNA2 BLZF1 MIR762HG MRPL40 ENSG00000280828 MIR924HG ENSG00000247735 PROM1 ZNF460 ENSG00000259238 AL158151.3 RBIS METTL25 ZMIZ1-AS1 RTN4RL1-AS1 EXOSC8
MAPK8IP3 EMX2OS ENSG00000278013 RPS2P46 LSG1 ENSG00000141858 MIR1273C MIR615 AC037450.1 TMEM201 NUFIP2 CFAP53 SPAG17 STXBP3 AP001172.1 DDX51 AC024610.2 BPNT2 BBOF1 L1CAM MAFF EPDR1 NUDT16L1 ENSG00000235494 ENSG00000233806
CKAP5 BCAR4 MTIF2 POGLUT2 RASEF SULF2 PARP6 AK8 UGDH ZFHX4-AS1 ANXA5 AC092807.3 RNU7-195P ENSG00000268163 COXFA4L3 ENSG00000229609 XPO4 PVR LRCH3 NCBP3 ZC3H12A AC112907.1 ECHDC3 MTCO2P22 KRT10-AS1
AKIRIN2 ZNF786 CROT ENSG00000255443 RHNO1 ANKRD40CL METTL8 CACTIN-AS1 ALDH7A1 PCNP RPL39 RNLS BBLN DDA1 UNC13C PARPBP TRAPPC14 MED4 AKR1C2 MIR548H1 IFNGR1 SRF SLAIN2 EXO5 ENSG00000249378
C2orf42 KHSRP TM9SF2 LINC02387 TNPO2 MCUR1 MIR4780 DLX5 CLEC4C TSLIG2 IP6K2 HECTD1 ACTRT3 ABCA2 ENSG00000232912 SUGP2 PBK CD302 ENSG00000248515 ENSG00000279691 ULBP3 EIF2B1 OR7A17 MAT2A KIAA2012-AS1
ZPBP2 SIGMAR1 GDE1 ARID4A LINC02446 AC109322.1 MEGF10 NDUFV1-DT IFIT3 ZHX2 SLC2A2 ZNF747-DT ENSG00000280904 SLC16A3 LOC101928894 GSR OLIG2 AC138932.5 LOC105378305 AP1AR LIMD1 TMEM259 IFNWP19 POLR2J4 RNA5SP237
RPL10 COMMD2 DPCD SLC4A2 DTL MSANTD4 AKAP19 CENPM ZNF808 PROSER2-AS1 AL161729.1 BRIP1 POLA1 DDTP1 ENSG00000163156 GON7 SPOPL ENSG00000226435 ANAPC16 TMEM258 ITGB1-DT RAE1 RNU6-789P TMEM181 LINC00601
AC012676.3 THAP7 PRPF38A PCAT19 SALL2 PISRT1 CROCC2 EMC2 C1orf21-DT PLCD4 ARL13B INTS6 GAK C5orf47 ENSG00000279068 GNB1L LOC124903852 SDHA RFC3 AHCYP7 ENSG00000280060 ENSG00000261522 MIR4251 PIGF KIF13A
NPTN ERICH5 MAP4K3-DT TRAF7 TTC14-DT RHPN1 ENSG00000257345 UBE2V1P4 TXNDC16 ZNF268 CCDC66 AC011445.1 LOC100419318 AC135371.1 PIAS1 GPHN ACTR2 MIPOL1 ANKRD23 ENSG00000230955 RPL11 CFAP96 CYP2U1 YDJC MIR4512
WDFY1 ZNF468 IFT74 ENSG00000276763 ENSG00000271040 METAP1D POLR3B XRRA1 RNF126 MRPL15 RPL21P25 RNU6-924P OXNAD1 NUP98 TSPAN4 ENSG00000253434 PEX3 ENSG00000283142 AC015813.4 MSANTD2 B4GAT1-DT UBN2 ZFP14 C19orf12 MIR93
GRIP1 ANKRD42 TNFRSF19 ANAPC7 DUSP13B CCDC175 NUP93 LZTS2 KIAA0586 AC117383.1 MEA1 GINS3 ARSJ CAP1P2 PPIL2 EBAG9 SLC25A5-AS1 ENSG00000232728 CCDC22 SVIP PPIH ENSG00000277035 SUPT7L TSPAN3 PHYHIP
RPL10P7 MARCHF10-DT RPL37A-DT HEBP1 KIFC1 CENPA PHLDB1 LHX2 MIR4285 OSBPL11 ENSG00000259121 CACNA2D4 DLGAP4-AS1 TMEM115 INCA1 AC012307.1 ENSG00000229291 ADO VPS51 PCBP3 BYSL BKGD SLC39A13 ENSG00000233190 DYNC2H1
GLB1L ENSG00000225880 RELCH CHN2 TVP23C RNU6-813P LTN1 ENSG00000226803 DTX3 CASC2 BX470209.1 ITFG2 NPDC1 ENOPH1 INTS9 CAMP PPP2R5D AFG2A UNC5B LOC100507250 GEM ACTR3 TXNL4B AL732292.2 GLT8D2
DCTPP1 KBTBD6 CHTF8 H1-1 IGSF21 SLC35B4 ZNF324B ENSG00000237980 AL353803.2 ZNF418 RBM26 AC084876.1 NECTIN3 CCDC138 TMEM223 BSN RPP25L NIT1 SOX12 CAMKK2 CT62 Z97205.2 RPL5 TNF AQP8
RN7SL337P FBXO4 N4BP1 LLPH NR4A1 TMEM179B SLC3A2 B3GALNT2 ENSG00000244541 RNU6-351P IL17RC NUP50 INTS12 MIR200CHG ATIC AL354892.1 FRMD7 VTA1 VPS33B-DT KDSR-DT ZBTB9 MICU1 PROCA1 OSTC SPIN3
PPARD FOXA1 POLDIP2 MRPS23 ACAA2 CASP10 LCDR C8orf44 PPID TMTC3 ANKRD55-AS1 ENSG00000272166 CKMT2-AS1 BCL7B LRRC61 ZNF460-AS1 AP001972.4 COTL1 CHCHD3 UQCRB RRP9 TRIM26 ASPHD1 NEDD8-MDP1 RP9
ARPP19 ENSG00000273062 UCN2 CAPZA1 TMED5 PDE8A MRPL48 GNRHR2 CTU1 MAPKAP1 ENSG00000236085 OTULIN ENSG00000256128 SNORA73A RPLP2 ENSG00000215440 EIF4E3 SMYD1 R3HCC1L MEX3A SPINK4 MRFAP1 GPR18 ENSG00000248861 AC090587.2
ZFAND3-DT AL139099.1 COA3 ENSG00000272273 ENSG00000267173 DNAJC5B GRAMD1B HABP2 LOC124903074 TWSG1 DNAJC9 PPHLN1 TRAF3IP3 ENSG00000267332 H2BC16P POC1B-GALNT4 ENSG00000225046 ABCB9 LINC00933 ZNF256 MIR135B FRMD4B RUNX1T1 LONP1 FBH1
ATP11B REV3L SLC25A38 DMWD IRS2 SAP30L-AS1 LINC02511 MEF2D RDUR MAP1LC3B PTPRM DCUN1D5 PERP EFHB LNX2 WBP11 LINC02958 HDAC8 AC026726.1 CCDC150 ATP5F1D ENSG00000234494 KIF13B DQX1 MRPS25
UBAP2 DGAT1 ENSG00000278234 TSC22D2 LOC124904686 UBIAD1 ANKRD36 ENSG00000257097 MPHOSPH9 TLE4 TEDC2 LGALS8-AS1 RLN3 RNU6-1196P C18orf32 MACIR SPECC1L-ADORA2A TP53INP1 GALT FAM86HP AFG3L2 PBLD SHROOM3 FDXACB1 H2BC12
ENSG00000235586 PDE7B AL033528.2 RAB21 FBXW9 CCDC7 CDC16 TMEM277P RPL23AP5 AC016526.4 RPS6 HERC1 SV2B SETP11
